glutamate secretion
Sus scrofa, Gene Ontology annotations

The controlled release of glutamate by a cell. The glutamate is the most abundant excitatory neurotransmitter in the nervous system.

Identifier: GO:0014047
Parent terms: is a dicarboxylic acid transport; is a acidic amino acid transport; is a secretion by cell; is a nitrogen compound transport
Aspect: biological process
Evidence codes: IEA electronic annotation; ISS sequence or structural similarity

Genes annotated directly (3):
- BEST1 (bestrophin 1): involved in, IEA; ISS
- GJA1 (gap junction protein alpha 1): involved in, IEA
- KCNK1 (potassium two pore domain channel subfamily K member 1): involved in, IEA
